Organism: Homo sapiens
Source: GeneSigDB
Tissue: Immune
Study organism: Human
Platform: N/A
Source paper: PMID 20460173, ImmPortCentrocytevsMemory1

Genes (65):
- ITGAM (integrin subunit alpha M)
- LGMN (legumain)
- MAN2B1 (mannosidase alpha class 2B member 1)
- LIG1 (DNA ligase 1)
- ADORA2A (adenosine A2a receptor)
- IL4R (interleukin 4 receptor)
- PEX5 (peroxisomal biogenesis factor 5)
- CTSA (cathepsin A)
- ITGAX (integrin subunit alpha X)
- DSTN (destrin, actin depolymerizing factor)
- DNASE1L1 (deoxyribonuclease 1 like 1)
- PNP (purine nucleoside phosphorylase)
- BRCA2 (BRCA2 DNA repair associated)
- PTS (6-pyruvoyltetrahydropterin synthase)
- ADA (adenosine deaminase)
- TSC1 (TSC complex subunit 1)
- MAGED1 (MAGE family member D1)
- CHD3 (chromodomain helicase DNA binding protein 3)
- MME (membrane metalloendopeptidase)
- HEXB (hexosaminidase subunit beta)
- DCK (deoxycytidine kinase)
- PRIM1 (DNA primase subunit 1)
- MSH2 (mutS homolog 2)
- CDKN1A (cyclin dependent kinase inhibitor 1A)
- ATP2B4 (ATPase plasma membrane Ca2+ transporting 4)
- CKAP5 (cytoskeleton associated protein 5)
- PDE1A (phosphodiesterase 1A)
- PMS2 (PMS1 homolog 2, mismatch repair system component)
- HTR3A (5-hydroxytryptamine receptor 3A)
- IDS (iduronate 2-sulfatase)
- MSH6 (mutS homolog 6)
- ITGB7 (integrin subunit beta 7)
- DHFR (dihydrofolate reductase)
- IL2RB (interleukin 2 receptor subunit beta)
- PRNP (prion protein (Kanno blood group))
- MLH1 (mutL homolog 1)
- PPP1CA (protein phosphatase 1 catalytic subunit alpha)
- FCGR2B (Fc gamma receptor IIb)
- ATP5MF (ATP synthase membrane subunit f)
- ATXN1 (ataxin 1)
- GSTP1 (glutathione S-transferase pi 1)
- SMAD1 (SMAD family member 1)
- ZNF32 (zinc finger protein 32)
- IFNAR2 (interferon alpha and beta receptor subunit 2)
- TTC3 (tetratricopeptide repeat domain 3)
- PARVB (parvin beta)
- SMARCB1 (SWI/SNF related BAF chromatin remodeling complex subunit B1)
- CYB5R3 (cytochrome b5 reductase 3)
- GALC (galactosylceramidase)
- IL10RB (interleukin 10 receptor subunit beta)
- F13A1 (coagulation factor XIII A chain)
- RECQL5 (RecQ like helicase 5)
- ACADM (acyl-CoA dehydrogenase medium chain)
- CD79B (CD79b molecule)
- PDLIM5 (PDZ and LIM domain 5)
- LTBP1 (latent transforming growth factor beta binding protein 1)
- CPM (carboxypeptidase M)
- GPX1 (glutathione peroxidase 1)
- PPT1 (palmitoyl-protein thioesterase 1)
- RPGR (retinitis pigmentosa GTPase regulator)
- DMD (dystrophin)
- BUB3 (BUB3 mitotic checkpoint protein)
- HNRNPD (heterogeneous nuclear ribonucleoprotein D)
- TCEAL1 (transcription elongation factor A like 1)
- VDR (vitamin D receptor)

Signature: Immune_Kong10_79genes_Immune_Kong10_genes_ImmPort_CentrocytevsMemory
ImmPort genelist of B Cell Development: Centrocyte vs. Memory 11/29/2010  Clustering: The absolute expression value of significant genes was evenly divided into three sections  then genes in each section were further categorized into up and down regulated clusters. This resulted in total of 6 clusters. Cluster 1 = high expression  up-regulated Cluster 2 = high expression  down-regulated Cluster 3 = medium expression  up-regulated Cluster 4 = medium expression  down-regulated Cluster 5 = low expression  up-regulated Cluster 6 = low expression  down-regulated
